fungal-type cell wall organization or biogenesis
Candida dubliniensis CD36, Gene Ontology annotations

A process that results in the biosynthesis of constituent macromolecules, assembly, arrangement of constituent parts, or disassembly of a fungal-type cell wall.

Identifier: GO:0071852
Synonyms: fungal-type cell wall organisation or biogenesis
Parent terms: is a cell wall organization or biogenesis
Child terms with annotated genes: fungal-type cell wall biogenesis (8); fungal-type cell wall organization (12); fungal-type cell wall polysaccharide metabolic process (5)
Aspect: biological process
Evidence codes: IEA electronic annotation

Genes annotated directly (2):
- CNA1: acts upstream of or within, IEA
- SUN41 (putative glucosidase): acts upstream of or within, IEA

Further genes annotated to more specific terms (17):
- ACF2 (Acf2p)
- CAS5 (Cas5p)
- CD36_13040 (17-beta-hydroxysteroid dehydrogenase-like protein)
- CNB1 (calcineurin regulatory subunit B)
- CRZ1 (DNA-binding transcription factor)
- ENG1 (endo-1,3(4)-beta-glucanase)
- GSC1 (1,3-beta-glucan synthase)
- KRE1 (Kre1p)
- OCH1 (Och1p)
- PGA1 (Pga1p)
- PGA4 (1,3-beta-glucanosyltransferase)
- PHR2 (1,3-beta-glucanosyltransferase)
- PKC1 (protein kinase C)
- PMR1 (Ca(2+)/Mn(2+)-transporting P-type ATPase)
- ROM2 (Rho family guanine nucleotide exchange factor)
- VAN1 (Van1p)
- XOG1 (glucan 1,3-beta-glucosidase)
